# MAP3K11

Organism: Homo sapiens
Source: miEAA, miRTarBase mature

microRNAs (5):
- hsa-miR-218-5p
- hsa-miR-138-5p
- hsa-miR-125b-5p
- hsa-miR-145-5p
- hsa-miR-199a-5p
